Nail abnormality
Homo sapiens, DisGeNET, all sources

UMLS: C0853087
Class: Anatomical Abnormality

Score 0.1 to 0.3 (61):
- TGM1 (transglutaminase 1)
- ACAN (aggrecan)
- AKT1 (AKT serine/threonine kinase 1)
- ALOX12B (arachidonate 12-lipoxygenase, 12R type)
- CD28 (CD28 molecule)
- COX7B (cytochrome c oxidase subunit 7B)
- CTLA4 (cytotoxic T-lymphocyte associated protein 4)
- CYB5A (cytochrome b5 type A)
- CYB5R3 (cytochrome b5 reductase 3)
- DSG1 (desmoglein 1)
- DSP (desmoplakin)
- FGF9 (fibroblast growth factor 9)
- FGFR2 (fibroblast growth factor receptor 2)
- FUCA1 (alpha-L-fucosidase 1)
- KDSR (3-ketodihydrosphingosine reductase)
- GJA1 (gap junction protein alpha 1)
- GJB3 (gap junction protein beta 3)
- HCCS (holocytochrome c synthase)
- HGD (homogentisate 1,2-dioxygenase)
- IRF6 (interferon regulatory factor 6)
- KCNMA1 (potassium calcium-activated channel subfamily M alpha 1)
- KRT1 (keratin 1)
- KRT5 (keratin 5)
- KRT14 (keratin 14)
- KRT81 (keratin 81)
- KRT83 (keratin 83)
- KRT86 (keratin 86)
- LMNA (lamin A/C)
- PDE4D (phosphodiesterase 4D)
- PKP1 (plakophilin 1)
- PRKAR1A (protein kinase cAMP-dependent type I regulatory subunit alpha)
- PTEN (phosphatase and tensin homolog)
- SULT2B1 (sulfotransferase family 2B member 1)
- TAT (tyrosine aminotransferase)
- TNFRSF1B (TNF receptor superfamily member 1B)
- COL14A1 (collagen type XIV alpha 1 chain)
- GDF5 (growth differentiation factor 5)
- NOG (noggin)
- POGZ (pogo transposable element derived with ZNF domain)
- ADNP (activity dependent neuroprotector homeobox)
- SETBP1 (SET binding protein 1)
- ABCA12 (ATP binding cassette subfamily A member 12)
- SLC25A24 (solute carrier family 25 member 24)
- NSDHL (NAD(P) dependent 3-beta-hydroxysteroid dehydrogenase NSDHL)
- MBTPS2 (membrane bound transcription factor peptidase, site 2)
- NDUFB11 (NADH:ubiquinone oxidoreductase subunit B11)
- TBC1D24 (TBC1 domain family member 24)
- ALOXE3 (arachidonate epidermal lipoxygenase 3)
- PORCN (porcupine O-acyltransferase)
- AAGAB (alpha and gamma adaptin binding protein)
- SDR9C7 (short chain dehydrogenase/reductase family 9C member 7)
- CYP4F22 (cytochrome P450 family 4 subfamily F member 22)
- GJB4 (gap junction protein beta 4)
- DSG4 (desmoglein 4)
- UBR1 (ubiquitin protein ligase E3 component n-recognin 1)
- CERS3 (ceramide synthase 3)
- KCTD1 (potassium channel tetramerization domain containing 1)
- PNPLA1 (patatin like domain 1, omega-hydroxyceramide transacylase)
- NIPAL4 (NIPA like domain containing 4)
- LIPN (lipase family member N)
- KCNMA1-AS1 (KCNMA1 antisense RNA 1)

Score below 0.1, mostly text-mined (6):
FZD6 ATP6V1B2 KRT6A KRT6B KRT31 FAR2
